Curated Gene Ontology annotations of one organism
Evidence codes: ISS sequence or structural similarity

methionine adenosyltransferase activity (molecular function, GO:0004478)
- SAMS1 (S-adenosylmethionine synthase 1): enables, ISS
- SAMS2 (S-adenosylmethionine synthase 2): enables, ISS

Organism: Elaeagnus umbellata
